S1a serine proteases - elastase-like (SP-E)
Drosophila melanogaster, FlyBase gene groups

Identifier: FBgg0001080
Parent terms: subgroup of S1a serine proteases (S1AP)

Members (15):
- CG1304 (uncharacterized protein)
- CG17477 (uncharacterized protein)
- CG18180 (uncharacterized protein)
- CG33458 (uncharacterized protein)
- CG33461 (uncharacterized protein)
- CG33462 (uncharacterized protein)
- CG8952 (uncharacterized protein)
- CG9631 (uncharacterized protein)
- CG9676 (uncharacterized protein)
- Jon25Bi (Jonah 25Bi)
- Jon25Bii (Jonah 25Bii)
- Jon65Aiii (Jonah 65Aiii)
- Jon66Ci (Jonah 66Ci)
- Jon99Ci (Jonah 99Ci)
- Ser6 (Serine protease 6)
